Organism: Homo sapiens
Source: miEAA, miRTarBase mature

microRNAs (1):
hsa-miR-335-5p

microRNA set: GSG1L
